# GO0019226 transmission of nerve impulse

Organism: Rattus norvegicus
Source: miEAA, miRWalk GO mature

microRNAs (1):
- rno-miR-34a-5p
